Gene set: mifepristone BOSS
Species: Homo sapiens
Database: Enrichr library DSigDB
Set type: genes related to a drug: targets, kinase assay hits, perturbation signatures and literature links
Resource: http://tanlab.ucdenver.edu/DSigDB/DSigDBv1.0/

Genes (78):
- ABCA1 (ATP binding cassette subfamily A member 1)
- ABCB1 (ATP binding cassette subfamily B member 1)
- AKR1B1 (aldo-keto reductase family 1 member B)
- AR (androgen receptor)
- ATP8A2 (ATPase phospholipid transporting 8A2)
- AURKB (aurora kinase B)
- BAZ2B (bromodomain adjacent to zinc finger domain 2B)
- BCL2 (BCL2 apoptosis regulator)
- CA3 (carbonic anhydrase 3)
- CASP3 (caspase 3)
- CBL (Cbl proto-oncogene)
- CBX1 (chromobox 1)
- CD4 (CD4 molecule)
- CNR1 (cannabinoid receptor 1)
- CORT (cortistatin)
- CXXC1 (CXXC finger protein 1)
- CYP19A1 (cytochrome P450 family 19 subfamily A member 1)
- CYP2C8 (cytochrome P450 family 2 subfamily C member 8)
- DDR2 (discoidin domain receptor tyrosine kinase 2)
- DRD1 (dopamine receptor D1)
- DUSP8 (dual specificity phosphatase 8)
- EDN1 (endothelin 1)
- EGF (epidermal growth factor)
- EHMT2 (euchromatic histone lysine methyltransferase 2)
- EMCN (endomucin)
- EPHB2 (EPH receptor B2)
- EREG (epiregulin)
- ESR1 (estrogen receptor 1)
- G6PC1 (glucose-6-phosphatase catalytic subunit 1)
- HBB (hemoglobin subunit beta)
- HSD11B2 (hydroxysteroid 11-beta dehydrogenase 2)
- IGFBP1 (insulin like growth factor binding protein 1)
- IL10 (interleukin 10)
- IL1B (interleukin 1 beta)
- IL6 (interleukin 6)
- INS (insulin)
- IRF6 (interferon regulatory factor 6)
- KDM4A (lysine demethylase 4A)
- LEP (leptin)
- LIF (LIF interleukin 6 family cytokine)
- MAPK3 (mitogen-activated protein kinase 3)
- MCL1 (MCL1 apoptosis regulator, BCL2 family member)
- MLLT3 (MLLT3 super elongation complex subunit)
- MMP9 (matrix metallopeptidase 9)
- MPHOSPH8 (M-phase phosphoprotein 8)
- MTOR (mechanistic target of rapamycin kinase)
- NELFCD (negative elongation factor complex member C/D)
- NFE2L2 (NFE2 like bZIP transcription factor 2)
- NONO (non-POU domain containing octamer binding)
- NPSR1 (neuropeptide S receptor 1)
- NR1H4 (nuclear receptor subfamily 1 group H member 4)
- NR3C1 (nuclear receptor subfamily 3 group C member 1)
- NR3C2 (nuclear receptor subfamily 3 group C member 2)
- OPTN (optineurin)
- PCNA (proliferating cell nuclear antigen)
- PGR (progesterone receptor)
- PGRMC1 (progesterone receptor membrane component 1)
- POLD4 (DNA polymerase delta 4, accessory subunit)
- POMC (proopiomelanocortin)
- PPARD (peroxisome proliferator activated receptor delta)
- PPARG (peroxisome proliferator activated receptor gamma)
- PR@
- PREPL (prolyl endopeptidase like)
- PRL (prolactin)
- PRRT2 (proline rich transmembrane protein 2)
- RNASEH2A (ribonuclease H2 subunit A)
- SGK1 (serum/glucocorticoid regulated kinase 1)
- SLC25A20 (solute carrier family 25 member 20)
- SST (somatostatin)
- TACR2 (tachykinin receptor 2)
- TAOK1 (TAO kinase 1)
- TDP1 (tyrosyl-DNA phosphodiesterase 1)
- TLR4 (toll like receptor 4)
- TNF (tumor necrosis factor)
- TP53 (tumor protein p53)
- TSPAN1 (tetraspanin 1)
- TYRP1 (tyrosinase related protein 1)
- VEGFA (vascular endothelial growth factor A)
